Compound: 5-(N,N-Hexamethylene)amiloride
Species: Homo sapiens
Database: DSigDB
Evidence: ChEMBL activity

Targets (5):
- ATAD5 (ATPase family AAA domain containing 5): Potency 16353.5 nM
- CYP2C19 (cytochrome P450 family 2 subfamily C member 19): AC50 5011.87 nM; Potency 5011.9 nM
- CYP1A2 (cytochrome P450 family 1 subfamily A member 2): AC50 1000.0 nM
- MPHOSPH8 (M-phase phosphoprotein 8): Potency 44668.4 nM
- EHMT2 (euchromatic histone lysine methyltransferase 2): Potency 50118.7 nM
